# Human adenovirus 31 fiber protein (gene: FIber)

Organism: Homo sapiens
Source: Enrichr library Virus-Host PPI P-HIPSTer 2020
Set type: human proteins that interact, or are predicted to interact, with a virus or viral protein
Resource: http://phipster.org/

Genes (47):
- APP (amyloid beta precursor protein)
- ARRB2 (arrestin beta 2)
- ATM (ATM serine/threonine kinase)
- B2M (beta-2-microglobulin)
- BAG3 (BAG cochaperone 3)
- BARD1 (BRCA1 associated RING domain 1)
- BCAN (brevican)
- BRCA1 (BRCA1 DNA repair associated)
- BTNL10P (butyrophilin like 10, pseudogene)
- BTNL2 (butyrophilin like 2)
- BTNL8 (butyrophilin like 8)
- BTNL9 (butyrophilin like 9)
- CD274 (CD274 molecule)
- CDKN2A (cyclin dependent kinase inhibitor 2A)
- CLMP (CXADR like cell adhesion molecule)
- CXADR (CXADR cell adhesion molecule)
- ERMAP (erythroblast membrane associated protein (Scianna blood group))
- FN1 (fibronectin 1)
- GRB2 (growth factor receptor bound protein 2)
- HAPLN4 (hyaluronan and proteoglycan link protein 4)
- HAVCR2 (hepatitis A virus cellular receptor 2)
- HEPACAM (hepatic and glial cell adhesion molecule)
- ICOSLG (inducible T cell costimulator ligand)
- IGSF8 (immunoglobulin superfamily member 8)
- ILK (integrin linked kinase)
- LILRB1 (leukocyte immunoglobulin like receptor B1)
- LILRB2 (leukocyte immunoglobulin like receptor B2)
- NECTIN1 (nectin cell adhesion molecule 1)
- NECTIN3 (nectin cell adhesion molecule 3)
- NECTIN4 (nectin cell adhesion molecule 4)
- NFKB1 (nuclear factor kappa B subunit 1)
- NOTCH1 (notch receptor 1)
- SFN (stratifin)
- SRC (SRC proto-oncogene, non-receptor tyrosine kinase)
- STAT1 (signal transducer and activator of transcription 1)
- STAT3 (signal transducer and activator of transcription 3)
- TIGIT (T cell immunoreceptor with Ig and ITIM domains)
- VCAM1 (vascular cell adhesion molecule 1)
- VSIG4 (V-set and immunoglobulin domain containing 4)
- VSIG8 (V-set and immunoglobulin domain containing 8)
- VTCN1 (V-set domain containing T cell activation inhibitor 1)
- YWHAB (tyrosine 3-monooxygenase/tryptophan 5-monooxygenase activation protein beta)
- YWHAE (tyrosine 3-monooxygenase/tryptophan 5-monooxygenase activation protein epsilon)
- YWHAG (tyrosine 3-monooxygenase/tryptophan 5-monooxygenase activation protein gamma)
- YWHAH (tyrosine 3-monooxygenase/tryptophan 5-monooxygenase activation protein eta)
- YWHAQ (tyrosine 3-monooxygenase/tryptophan 5-monooxygenase activation protein theta)
- YWHAZ (tyrosine 3-monooxygenase/tryptophan 5-monooxygenase activation protein zeta)
